Organism: Homo sapiens
Source: Harmonizome dataset PFOCR Pathway Figure Associations 2024
Set type: pathway
Association: protein-pathway associations extracted from figures in published literature
Measurement: association by literature curation

Genes (7):
- AK1 (adenylate kinase 1)
- EGFR (epidermal growth factor receptor)
- EPHA2 (EPH receptor A2)
- JUP (junction plakoglobin)
- OCLN (occludin)
- RAN (RAN, member RAS oncogene family)
- REN (renin)

Gene list: PMC2206598__F4
Regulatory networks sensitive to tyrosine kinase inhibitors in H3255 and MKN45 cells revealed by PhosphpScan-SILAC study (Pathway Figure Optical Character Recognition, )
Study: PMC2206598
Link: https://pfocr.wikipathways.org/figures/PMC2206598__F4.html
